Gene list: overlap pleiotropic CHS MESA.txt
Species: Homo sapiens
Database: Enrichr library Enrichr Users Contributed Lists 2020
Set type: gene lists contributed by users
Resource: https://maayanlab.cloud/Enrichr

Genes (106):
ADGRV1 ADRA1A ALDH1A2 ALOX5AP ANGPT1 ANGPT2 ANGPT4 APC ARRB1 BRINP3 CD44 CDKAL1 COL24A1 COL4A1 CPS1 CRMP1 DDAH1 ESR1 EXT2 F10 F5 FBLN5 FCER1A FGF2 FPGT-TNNI3K
GALNT2 GHRHR GHRL GNAS HCRTR2 HDAC4 HNF4A IGF1R IKBKE IL1R1 INPP5D ITGA2 KCNQ1 KDR LDLR LIPC LRP8 LTA LTB MAP2K6 MAP7 MBTPS1 MCPH1 MGLL MSRA
NCAM1 NFATC1 NOS1 NOS1AP NOX3 NRG1 NRG2 NRG3 OPRK1 OPRM1 PCSK5 PCSK6 PCSK9 PDE11A PDE3B PDE4B PDE4D PDE6C PDGFRB PDSS2 PLA2G4A PPARA PRKAG2 PRKCH PRKCQ
PTGS2 RARB RNLS RXRA RYR2 SCD SCNN1G SDC4 SGCD SLC9A3 SPC24 SPC25 STARD13 SUGCT TAP2 TBC1D1 TBXAS1 TCF7L2 TGFA TGFB2 TGFBR2 TLR1 TLR6 TNF TNNI3K
TRIB3 TRPV1 TUB TXK UMOD WNK1
